Organism: Mus musculus
Source: miEAA, GO Annotations indirect mature

microRNAs (4):
mmu-let-7b-5p, mmu-miR-149-5p, mmu-miR-29a-3p, mmu-miR-29b-1-5p

microRNA set: platelet-derived growth factor receptor activity (GO:0005017)
